# 16274478

Organism: Rattus norvegicus
Source: miEAA, miRBase Pubmed precursor

microRNAs (36):
- rno-mir-1
- rno-mir-133b
- rno-mir-207
- rno-mir-20b
- rno-mir-215
- rno-mir-224
- rno-mir-361
- rno-mir-363
- rno-mir-369
- rno-mir-370
- rno-mir-374
- rno-mir-376a
- rno-mir-376b
- rno-mir-376c
- rno-mir-377
- rno-mir-379
- rno-mir-381
- rno-mir-382
- rno-mir-383
- rno-mir-409a
- rno-mir-412
- rno-mir-485
- rno-mir-487b
- rno-mir-489
- rno-mir-493
- rno-mir-494
- rno-mir-501
- rno-mir-503-1
- rno-mir-503-2
- rno-mir-539
- rno-mir-540
- rno-mir-541
- rno-mir-542-1
- rno-mir-542-2
- rno-mir-542-3
- rno-mir-543
